negative regulation of membrane hyperpolarization (GO:1902631)
Mus musculus, miEAA, GO Annotations indirect mature

microRNAs (14):
- mmu-miR-1192
- mmu-miR-1195
- mmu-miR-149-5p
- mmu-miR-181a-5p
- mmu-miR-21a-5p
- mmu-miR-24-3p
- mmu-miR-3065-5p
- mmu-miR-3082-5p
- mmu-miR-3089-5p
- mmu-miR-3470a
- mmu-miR-495-3p
- mmu-miR-668-3p
- mmu-miR-713
- mmu-miR-759
